GO term: plasma membrane tubulation
Species: Xenopus tropicalis
Database: Gene Ontology annotations
Description: A membrane tubulation process occurring in a plasma membrane.
Identifier: GO:0097320
Parent terms: is a plasma membrane organization
Aspect: biological process
Evidence codes: IBA biological aspect of ancestor; IEA electronic annotation; ISS sequence or structural similarity

Genes annotated directly (3):
- snx33 (sorting nexin 33): acts upstream of or within, ISS | involved in, IBA
- pacsin1 (protein kinase C and casein kinase substrate in neurons 1): acts upstream of or within, IEA | involved in, IBA
- pacsin2 (protein kinase C and casein kinase substrate in neurons 2): acts upstream of or within, IEA | involved in, IBA

Genes annotated directly: involved in, IBA (6):
bin2 bin3 MGC147475 pacsin3 snx18 snx9
